# NADH dehydrogenase activity

Organism: Rattus norvegicus
Source: Gene Ontology annotations
Aspect: molecular function
Evidence codes: IBA biological aspect of ancestor; IEA electronic annotation; ISO sequence orthology; ISS sequence or structural similarity

Catalysis of the reaction: NADH + H+ + acceptor = NAD+ + reduced acceptor.

Genes annotated directly (11):
- Aifm1 (apoptosis inducing factor, mitochondria associated 1): enables, ISS; IEA; ISO
- Enox1 (ecto-NOX disulfide-thiol exchanger 1): enables, IEA; ISO
- mt-Nd1 (NADH dehydrogenase 1, mitochondrial): contributes to, IBA
- mt-Nd4 (NADH dehydrogenase 4, mitochondrial): contributes to, IBA
- Ndufa9 (NADH:ubiquinone oxidoreductase subunit A9): enables, ISO
- Ndufs2 (NADH:ubiquinone oxidoreductase core subunit S2): contributes to, IEA; ISO
- Ndufs3 (NADH:ubiquinone oxidoreductase core subunit S3): enables, ISO
- Ndufs7 (NADH:ubiquinone oxidoreductase core subunit S7): contributes to, IEA; ISO
- Ndufs8 (NADH:ubiquinone oxidoreductase core subunit S8): contributes to, ISO
- Ndufv2 (NADH:ubiquinone oxidoreductase core subunit V2): contributes to, IBA
- Pyroxd1 (pyridine nucleotide-disulphide oxidoreductase domain 1): enables, ISS; IEA; ISO

Further genes annotated to more specific terms (14):
Adh4, mt-Nd2, mt-Nd3, mt-Nd4l, mt-Nd5, mt-Nd6, Ndufa10, Ndufa10l1, Ndufb7, Ndufs1, Ndufs4, Ndufv1, Nqo1, Rtn4ip1

Identifier: GO:0003954
Parent terms: is a oxidoreductase activity, acting on NAD(P)H
Child terms with annotated genes: NADH dehydrogenase (ubiquinone) activity (18); NADH dehydrogenase (quinone) (non-electrogenic) activity (3)
